Organism: Candida albicans SC5314
Source: Candida Genome Database phenotype annotations

Genes whose perturbation gives this phenotype (20):
- RSR1 (Ras family GTPase): null, homozygous diploid, classical genetics, growth into agar PMID:16002653; null, homozygous diploid, classical genetics PMID:16002653
- RVS161 (amphiphysin-like protein): null, homozygous diploid, classical genetics PMID:31719181
- BNI4 (Bni4p): null, homozygous diploid, classical genetics PMID:31719181
- GPA2 (guanine nucleotide-binding protein subunit alpha): dominant negative, heterozygous diploid, classical genetics, embedded in solid SLAD medium PMID:12477787
- RIM8 (Rim8p): null, homozygous diploid, classical genetics, solid serum-containing medium PMID:10601209
- LMO1 (Lmo1p): null, homozygous diploid, classical genetics, embedded in an agar matrix PMID:20444104
- CAALFM_C110810WA (uncharacterized protein): null, homozygous diploid, classical genetics PMID:31719181
- UTR2 (Utr2p): null, homozygous diploid, classical genetics, solid Spider medium PMID:15042589
- KRE5 (Kre5p): null, homozygous diploid, classical genetics PMID:31719181
- CCN1 (Ccn1p): null, homozygous diploid, classical genetics, solid Lee mannitol media PMID:10330142
- FRK1: null, homozygous diploid, classical genetics PMID:31719181
- SPF1 (ion-transporting P-type ATPase): null, homozygous diploid, classical genetics PMID:31719181
- RAC1 (Rho family GTPase): null, homozygous diploid, classical genetics, embedded in agar PMID:16467473
- SFL2 (Sfl2p): null, homozygous diploid, classical genetics, embedded in YPSuc agar at 37 deg C PMID:20023067
- SPE1 (ornithine decarboxylase): null, homozygous diploid, classical genetics PMID:31719181
- CAALFM_CR06500CA (uncharacterized protein): null, homozygous diploid, classical genetics PMID:31719181
- DCK1 (guanine nucleotide exchange factor DCK1): null, homozygous diploid, classical genetics PMID:18579689
- RVS167 (amphiphysin): null, homozygous diploid, classical genetics PMID:31719181
- KEX2 (kexin): null, homozygous diploid, classical genetics, embedded in agar PMID:12419804
- CAALFM_C110110WA (uncharacterized protein): null, homozygous diploid, classical genetics PMID:31719181

Phenotype: invasive growth: absent
Penetration of cells into a solid substrate during filamentous growth.
